EXOSC10 (Homo sapiens): relations recorded in curated interaction databases

EXOSC10 interacts with ACE2 (BioGRID) [PMID 36057605]; ADARB1 (BioGRID) [PMID 32433965]; AICDA (BioGRID) [PMID 21255825, 34983926]; ALDH1B1 (BioGRID) [PMID 15231747]; ANOS1 (BioGRID) [PMID 33961781]; AR (BioGRID) [PMID 33640491]; ARL16 (BioGRID) [PMID 35844135]; ARL8B (BioGRID) [PMID 35844135]; ATF1 (BioGRID) [PMID 29884807]; AXL (IntAct/BioGRID) [PMID 35384245]; B9D1 (BIND/IntAct/BioGRID/HPRD) [PMID 15231747]; BAP1 (BioGRID) [PMID 35446349]; BMS1 (BioGRID) [PMID 29395067]; BRCA1 (BioGRID) [PMID 26831064]; BRD4 (BioGRID) [PMID 31239290, 32416067]; BRD7 (BioGRID) [PMID 30940648]; C1D (BIND/IntAct/BioGRID) [PMID 15231747, 17412707, 28514442, 29395067, 33961781]; C9orf78 (BioGRID) [PMID 35241646]; CAND1 (IntAct/BioGRID) [PMID 21145461]; CCAR1 (BioGRID) [PMID 35831314]; CCNF (BioGRID) [PMID 36114006]; CCNO (HPRD) [PMID 15231747]; CDC14A (BioGRID) [PMID 28675297]; CDC5L (IntAct/BioGRID) [PMID 20467437]; CFTR (IntAct) [PMID 36012204].
EXOSC10 interacts with CHD4 (BioGRID) [PMID 28977666]; CHPF (BIND/IntAct/BioGRID/HPRD) [PMID 15231747]; CIB1 (BIND/IntAct/BioGRID/HPRD) [PMID 15231747]; CIT (BioGRID) [PMID 31586073]; CUL3 (IntAct/BioGRID) [PMID 21145461]; DCPS (BioGRID) [PMID 29478914]; DDRGK1 (BioGRID) [PMID 32807901]; DDX24 (BioGRID) [PMID 35864588]; DDX5 (IntAct) [PMID 23143267]; DIS3 (BIND/IntAct/BioGRID/HPRD) [PMID 11719186, 15231747, 20531386, 21255825, 23756462, 26344197]; DIS3L (IntAct/BioGRID) [PMID 20531386, 24981860, 26496610]; DNAJC9 (BioGRID) [PMID 33957083]; DNTTIP2 (BioGRID) [PMID 29395067]; DOT1L (BioGRID) [PMID 35850772]; DRG1 (BioGRID) [PMID 35271311]; DXO (BIND/IntAct/BioGRID/HPRD) [PMID 15231747]; EFTUD2 (BioGRID) [PMID 28515276]; EIF2AK2 (IntAct/BioGRID) [PMID 32707033]; EIF3M (BIND/IntAct/BioGRID/HPRD) [PMID 15231747]; EIF4E2 (BioGRID) [PMID 24981860]; ESR1 (IntAct/BioGRID) [PMID 21182205]; ESR2 (IntAct) [PMID 21182203]; EXOSC1 (IntAct/DIP/BioGRID/HPRD) [PMID 11719186, 11812149, 21255825, 24981860, 25043052, 26344197 and 5 more]; EXOSC2 (IntAct/DIP/BioGRID/HPRD) [PMID 11719186, 16396833, 17545563, 21255825, 24981860, 25043052 and 5 more]; EXOSC3 (IntAct/DIP/BioGRID/HPRD) [PMID 11719186, 17545563, 20531386, 20531389, 21255825, 22939629 and 8 more].
EXOSC10 interacts with EXOSC4 (BIND/IntAct/DIP/BioGRID/HPRD) [PMID 11719186, 15231747, 17545563, 20531386, 21255825, 22939629 and 7 more]; EXOSC5 (BIND/IntAct/DIP/BioGRID/HPRD) [PMID 11719186, 11812149, 15231747, 21255825, 22939629, 24981860 and 6 more]; EXOSC6 (BIND/IntAct/DIP/BioGRID/HPRD) [PMID 11719186, 15231747, 21255825, 24981860, 25043052, 29395067]; EXOSC7 (BIND/IntAct/DIP/BioGRID/HPRD) [PMID 11719186, 11812149, 15231747, 21255825, 24981860, 25043052 and 6 more]; EXOSC8 (BIND/IntAct/DIP/BioGRID/HPRD) [PMID 11719186, 15231747, 17545563, 21255825, 24981860, 25043052 and 6 more]; EXOSC9 (IntAct/DIP/BioGRID/HPRD) [PMID 11719186, 12788944, 17412707, 17545563, 22939629, 24981860 and 5 more]; FBL (IntAct/BioGRID) [PMID 29568061]; FBXW7 (BioGRID) [PMID 33658012]; FERMT3 (BIND/IntAct/BioGRID/HPRD) [PMID 15231747]; FLT3 (IntAct/BioGRID) [PMID 35384245]; FMR1 (IntAct) [PMID 32525608]; FOXA1 (BioGRID) [PMID 27926873]; FOXRED1 (BIND/IntAct/BioGRID) [PMID 15231747]; FUS (IntAct/BioGRID) [PMID 27460707, 29884807]; GABARAP (IntAct) [PMID 20562859]; GIGYF2 (BioGRID) [PMID 24981860]; GRWD1 (BioGRID) [PMID 29991511]; H2BC10 (BioGRID) [PMID 34079125]; H2BC4 (BioGRID) [PMID 34079125]; H2BC6 (BioGRID) [PMID 34079125]; H2BC7 (BioGRID) [PMID 34079125]; H2BC8 (BioGRID) [PMID 34079125]; H3C1 (IntAct/BioGRID) [PMID 29568061]; H3C10 (IntAct/BioGRID) [PMID 29568061]; H3C11 (IntAct/BioGRID) [PMID 29568061].
EXOSC10 interacts with H3C12 (IntAct/BioGRID) [PMID 29568061]; H3C2 (IntAct/BioGRID) [PMID 29568061]; H3C3 (IntAct/BioGRID) [PMID 29568061]; H3C4 (IntAct/BioGRID) [PMID 29568061]; H3C6 (IntAct/BioGRID) [PMID 29568061]; H3C7 (IntAct/BioGRID) [PMID 29568061]; H3C8 (IntAct/BioGRID) [PMID 29568061]; H4C1 (BioGRID) [PMID 30804502]; H4C11 (BioGRID) [PMID 30804502]; H4C12 (BioGRID) [PMID 30804502]; H4C13 (BioGRID) [PMID 30804502]; H4C14 (BioGRID) [PMID 30804502]; H4C15 (BioGRID) [PMID 30804502]; H4C16 (BioGRID) [PMID 30804502]; H4C2 (BioGRID) [PMID 30804502]; H4C3 (BioGRID) [PMID 30804502]; H4C4 (BioGRID) [PMID 30804502]; H4C5 (BioGRID) [PMID 30804502]; H4C6 (BioGRID) [PMID 30804502]; H4C8 (BioGRID) [PMID 30804502]; H4C9 (BioGRID) [PMID 30804502]; HBS1L (BioGRID) [PMID 24981860]; HDGF (IntAct/BioGRID) [PMID 21907836]; HEATR1 (BioGRID) [PMID 29395067]; HNRNPR (BioGRID) [PMID 26344197].
EXOSC10 interacts with HNRNPU (IntAct/BioGRID) [PMID 26496610]; IFI16 (IntAct/BioGRID) [PMID 25665578, 25693804, 31665637]; IMMT (BioGRID) [PMID 15231747]; JUN (IntAct) [PMID 25609649]; KIF14 (BioGRID) [PMID 31586073]; LCAT (BioGRID) [PMID 15231747]; LENG8 (BioGRID) [PMID 29395067]; LIN28A (IntAct) [PMID 34816099]; LRRK2 (IntAct) [PMID 31046837]; LSM2 (BIND/IntAct/BioGRID/HPRD) [PMID 15231747]; LSM8 (BIND/IntAct/BioGRID/HPRD) [PMID 15231747]; MAGEB2 (BioGRID) [PMID 33961781]; MAP3K14 (IntAct) [PMID 14743216]; MAPT (IntAct) [PMID 26269332]; MATR3 (BioGRID) [PMID 29884807]; MEN1 (BioGRID) [PMID 35850772]; MFSD14B (BIND/IntAct) [PMID 15231747]; MNDA (IntAct/BioGRID) [PMID 25665578]; MOV10 (BioGRID) [PMID 22658674]; MPHOSPH10 (BioGRID) [PMID 29395067]; MPHOSPH6 (BIND/IntAct/BioGRID/HPRD) [PMID 15231747, 16396833, 17412707, 24981860, 26344197, 29395067 and 2 more]; MTF1 (BioGRID) [PMID 28416769]; MTREX (IntAct/BioGRID/HPRD) [PMID 11719186, 17412707, 24981860, 26344197, 29395067, 35831314]; MYC (BioGRID) [PMID 29467282, 30415952, 36424410]; NAA40 (BioGRID) [PMID 33916271].
EXOSC10 interacts with NANOG (BioGRID) [PMID 26687479]; NCL (BioGRID) [PMID 27049334]; NFX1 (BioGRID) [PMID 31059266]; NIFK (BioGRID) [PMID 29395067, 34079125]; NKRF (BioGRID) [PMID 29395067]; NOC4L (BioGRID) [PMID 29395067]; NOMO1 (BIND/IntAct/BioGRID/HPRD) [PMID 15231747]; NOMO2 (BioGRID) [PMID 15231747]; NOMO3 (HPRD) [PMID 15231747]; NOP14 (BioGRID) [PMID 29395067]; NPM1 (IntAct/BioGRID) [PMID 26496610, 35271311]; NTRK1 (BioGRID) [PMID 25921289]; NVL (BioGRID) [PMID 29395067]; NXF1 (BioGRID) [PMID 22658674]; OAS3 (IntAct/BioGRID) [PMID 30833792]; OBSL1 (BioGRID) [PMID 24711643, 31343991]; OCRL (IntAct) [PMID 25107275]; PALS2 (BioGRID/HPRD) [PMID 11719186, 15231747]; PARN (BioGRID) [PMID 35831314]; PCID2 (BioGRID) [PMID 29395067]; PLEKHA4 (BioGRID) [PMID 31091453]; POLR1G (BioGRID) [PMID 34079125]; POU5F1 (BioGRID) [PMID 26687479]; PRKN (BioGRID) [PMID 35256949, 35509820]; PRMT1 (BioGRID) [PMID 34728620].
EXOSC10 interacts with PSMD1 (BioGRID) [PMID 29395067]; PSMD7 (BioGRID) [PMID 29395067]; PSPC1 (BioGRID) [PMID 35271311]; PTGES2 (BIND/IntAct/BioGRID/HPRD) [PMID 15231747]; PTK2 (IntAct/BioGRID) [PMID 32707033]; PTPN6 (BioGRID) [PMID 28675297]; PYHIN1 (BioGRID) [PMID 28077445]; RACK1 (BioGRID) [PMID 35271311]; RAF1 (BioGRID) [PMID 36244648]; RANBP9 (BioGRID) [PMID 35833506]; RARA (BioGRID) [PMID 26496610, 35271311]; RBM7 (IntAct/BioGRID) [PMID 24981860, 26496610, 29395067, 35271311]; RBM8A (BioGRID) [PMID 35271311]; RC3H1 (BioGRID) [PMID 30209976]; RC3H2 (BioGRID) [PMID 30209976]; RECQL4 (BioGRID) [PMID 29229926]; RIOK1 (BioGRID) [PMID 21081503]; RNF11 (BioGRID) [PMID 31985874]; RNF185 (BioGRID) [PMID 32614325]; RPA1 (BioGRID) [PMID 24332808]; RPA2 (BioGRID) [PMID 24332808]; RPA3 (BioGRID) [PMID 24332808]; RPE (BIND/IntAct/BioGRID/HPRD) [PMID 15231747]; RPL15 (BioGRID) [PMID 33961781]; RPL18A (IntAct/BioGRID) [PMID 28514442].
EXOSC10 interacts with RPL31 (BioGRID) [PMID 34079125]; RPL4 (BioGRID) [PMID 33961781]; RPL5 (BioGRID) [PMID 35271311]; RPS16 (BioGRID) [PMID 35271311]; RPS24 (BioGRID) [PMID 34079125]; RPS6 (IntAct/BioGRID) [PMID 29568061, 34079125]; RRP15 (BioGRID) [PMID 29395067]; RRP1B (IntAct) [PMID 20926688]; RUVBL2 (BIND/IntAct/BioGRID/HPRD) [PMID 15231747]; SCRIB (BIND/IntAct/BioGRID/HPRD) [PMID 15231747]; SDAD1 (BioGRID) [PMID 29395067]; SF3A3 (BioGRID) [PMID 35831314]; SFPQ (BioGRID) [PMID 35271311]; SIRT6 (BioGRID) [PMID 34244565]; SIRT7 (BioGRID) [PMID 22586326]; SKIC2 (BIND/IntAct/BioGRID/HPRD) [PMID 15231747]; SMURF1 (BioGRID) [PMID 34662580]; SNRNP70 (BioGRID) [PMID 29802200]; SNW1 (IntAct/BioGRID) [PMID 20467437]; SOX2 (BioGRID) [PMID 34732716]; SP1 (IntAct) [PMID 20195357]; SRPK3 (IntAct/BioGRID) [PMID 32707033]; SSB (BioGRID) [PMID 26344197]; SSRP1 (BIND/IntAct/BioGRID/HPRD) [PMID 15231747]; STIP1 (BioGRID) [PMID 33239621].
EXOSC10 interacts with SUMO2 (BioGRID) [PMID 19394292, 32786267]; SUPT6H (BioGRID) [PMID 26344197]; SYK (IntAct/BioGRID) [PMID 32707033]; TARDBP (BIND/IntAct/BioGRID/HPRD) [PMID 15231747]; TBL3 (BioGRID) [PMID 29395067]; TENT4B (BioGRID) [PMID 29395067]; THOP1 (BioGRID) [PMID 24981860]; TIPARP (BioGRID) [PMID 35439318]; TOX4 (BIND/BioGRID/HPRD) [PMID 15231747]; TP53 (BioGRID) [PMID 32807901]; TRIM67 (BioGRID) [PMID 36215168]; TTN (IntAct/BioGRID) [PMID 23414517]; TXNL1 (BioGRID) [PMID 29395067]; UFL1 (BioGRID) [PMID 32807901]; UPF1 (BioGRID) [PMID 14527413, 35831314]; UPF2 (BIND/IntAct/BioGRID/HPRD) [PMID 14527413, 15231747, 35831314]; UPF3A (BioGRID) [PMID 14527413]; UPF3B (BioGRID) [PMID 35831314]; USP11 (BioGRID) [PMID 29395067]; USP14 (BioGRID) [PMID 30425250]; USP16 (BioGRID/HPRD) [PMID 15231747]; USP21 (BIND/IntAct/BioGRID/HPRD) [PMID 15231747]; USP53 (BioGRID) [PMID 35654790]; USP7 (BioGRID) [PMID 36243803]; UTP14A (BioGRID) [PMID 26344197, 29395067].
EXOSC10 interacts with UTP20 (BioGRID) [PMID 29395067]; UTP4 (BioGRID) [PMID 29395067]; VIRMA (BioGRID) [PMID 29507755]; WDR3 (BioGRID) [PMID 29395067]; WDR36 (BioGRID) [PMID 29395067]; WDR43 (BioGRID) [PMID 29395067]; WDR5 (BioGRID) [PMID 33022573]; WDR75 (BioGRID) [PMID 29395067]; WWP2 (BioGRID) [PMID 31048545]; XRCC6 (BioGRID) [PMID 30585729]; XRN1 (BIND/BioGRID/HPRD) [PMID 15231747, 35831314]; XRN2 (BIND/IntAct/BioGRID) [PMID 15231747, 35831314]; ZC3H18 (IntAct/BioGRID) [PMID 28514442, 29298432, 33961781]; ZCCHC8 (BioGRID) [PMID 24981860, 29395067]; ZDHHC5 (IntAct) [PMID 31402609]; ZFC3H1 (BioGRID) [PMID 29395067]; ZNF106 (BioGRID) [PMID 29395067]; ZNF330 (BioGRID) [PMID 34079125]; ZRANB1 (BioGRID) [PMID 35944360].
EXOSC10 is affected by magnesium(2+) (IntAct) [PMID 14681455, 17174896, 20531386, 23352926, 23439679, 23910895 and 2 more].
EXOSC10 is in a complex with DCP2 (CORUM) [PMID 14527413]; DIS3 (IntAct/CORUM) [PMID 11719186, 14681455, 17174896, 20531386, 23352926, 23439679 and 3 more]; DIS3L (IntAct/CORUM) [PMID 14681455, 17174896, 20531386, 20531389, 23352926, 23439679 and 3 more]; EXOSC1 (IntAct/CORUM) [PMID 11719186, 14681455, 17174896, 20531386, 20531389, 23352926 and 4 more]; EXOSC2 (IntAct/CORUM) [PMID 11719186, 14527413, 14681455, 17174896, 20531386, 20531389 and 5 more]; EXOSC3 (IntAct/CORUM) [PMID 11719186, 14681455, 17174896, 20531386, 20531389, 23352926 and 4 more]; EXOSC4 (IntAct/CORUM) [PMID 11719186, 14527413, 14681455, 17174896, 20531386, 20531389 and 5 more]; EXOSC5 (IntAct/CORUM) [PMID 11719186, 14681455, 17174896, 20531386, 20531389, 23352926 and 4 more]; EXOSC6 (IntAct/CORUM) [PMID 11719186, 14681455, 17174896, 20531386, 20531389, 23352926 and 4 more]; EXOSC7 (IntAct/CORUM) [PMID 11719186, 14681455, 17174896, 20531386, 20531389, 23352926 and 4 more]; EXOSC8 (IntAct/CORUM) [PMID 11719186, 14681455, 17174896, 20531386, 20531389, 23352926 and 4 more]; EXOSC9 (IntAct/CORUM) [PMID 11719186, 14681455, 17174896, 20531386, 20531389, 23352926 and 4 more]; MPHOSPH6 (CORUM) [PMID 20531389]; PARN (CORUM) [PMID 14527413]; UPF1 (CORUM) [PMID 14527413]; UPF2 (CORUM) [PMID 14527413]; UPF3B (CORUM) [PMID 14527413]; XRN1 (CORUM) [PMID 14527413]; XRN2 (CORUM) [PMID 14527413].